# cxcr2

Organism: Homo sapiens
Source: Harmonizome dataset GeneRIF Biological Term Annotations
Set type: biological term
Association: gene-biological term associations from literature-supported statements describing functions of genes
Measurement: association by literature curation

chemokine (C-X-C motif) receptor 2. The protein encoded by this gene is a member of the G-protein-coupled receptor family. This protein is a receptor for interleukin 8 (IL8). It binds to IL8 with high affinity, and transduces the signal through a G-protein activated second messenger system. This receptor also binds to chemokine (C-X-C motif) ligand 1 (CXCL1/MGSA), a protein with melanoma growth stimulating activity, and has been shown to be a major component required for serum-dependent melanoma cell growth. This receptor mediates neutrophil migration to sites of inflammation. The angiogenic effects of IL8 in intestinal microvascular endothelial cells are found to be mediated by this receptor. Knockout studies in mice suggested that this receptor controls the positioning of oligodendrocyte precursors in developing spinal cord by arresting their migration. This gene, IL8RA, a gene encoding another high affinity IL8 receptor, as well as IL8RBP, a pseudogene of IL8RB, form a gene cluster in a region mapped to chromosome 2q33-q36. Alternatively spliced variants, encoding the same protein, have been identified. [provided by RefSeq, Nov 2009] (NCBI Entrez Gene Database, 3579)

Genes (44):
AHR AKT1 ARRB2 CAMP CCL2 CCR1 CCR2 CCR6 CXCL1 CXCL12 CXCL3 CXCL6 CXCL8 CXCR1 CXCR2 CXCR3 CXCR4 EP400 F2R IFNG IL18 IL6 IQGAP1 KDR KRT14
LASP1 LTB4R MAPK14 MAPK3 MIF MMP9 NFKB1 OPRD1 PPARG PXN REL RELA RHOB SDC2 SNAI1 SOCS3 STAT3 TP53 VASP
